Compounds and their targets, Probes & Drugs
Organism: Homo sapiens

MARIBAVIR: HDAC6 (biochemical pActivity 6.17); UL97 (inhibitor)
GW 441756: HDAC6 (biochemical pActivity 6.27)
PD084999: HDAC6 (biochemical pActivity 6.29); HDAC1 (biochemical pActivity 9.0)
PD187037: HDAC6 (biochemical pActivity 6.31)
FPL-62064: HDAC6 (biochemical pActivity 6.32); ABCB11 (biochemical pActivity 4.64)
PD187038: HDAC6 (biochemical pActivity 6.41)
TQS-168: HDAC6 (biochemical pActivity 6.53)
SB 366791: HDAC6 (biochemical pActivity 6.54); TRPM1 (cellular pActivity 8.22); TRPV1 (blocker; biochemical pActivity 8.24; cellular pActivity 6.64)
OAC1: HDAC6 (biochemical pActivity 6.73)
PD182757: HDAC6 (biochemical pActivity 7.21); HDAC1 (biochemical pActivity 4.85)
DMeOB: HDAC6 (biochemical pActivity 7.31)
SE-7552: HDAC6 (biochemical pActivity 7.48)
PD134142: HDAC6 (biochemical pActivity 7.54); HDAC1 (biochemical pActivity 6.51)
HDAC6-IN-23: HDAC6 (biochemical pActivity 7.57; cellular pActivity 6.6)
PD215297: HDAC6 (biochemical pActivity 7.77; cellular pActivity 7.77); HDAC1 (biochemical pActivity 6.79; cellular pActivity 6.79)
PD134143: HDAC6 (biochemical pActivity 7.88); HDAC1 (biochemical pActivity 6.65)
JBI-802 FREE BASE: HDAC6 (biochemical pActivity 7.96); KDM1A (biochemical pActivity 7.3); HDAC8 (biochemical pActivity 7.01)
PD187165: HDAC6 (biochemical pActivity 8.05); HDAC1 (biochemical pActivity 8.05)
PD141714: HDAC6 (biochemical pActivity 8.06; cellular pActivity 8.36)
PD134711: HDAC6 (biochemical pActivity 8.8); JAK2 (biochemical pActivity 9.82); HDAC1 (biochemical pActivity 7.36)
TCS 2210: HDAC6 (biochemical pActivity 8.81)
PD171984: HDAC6 (cellular pActivity 5.28); HDAC1 (cellular pActivity 6.36); HDAC3 (cellular pActivity 6.66)
PD215305: HDAC6 (cellular pActivity 5.31); HDAC8 (cellular pActivity 6.83)
PD215793: HDAC6 (cellular pActivity 5.74); HDAC8 (cellular pActivity 7.28)
Cyclo(-L-Am7(S2Py)-Aib-L-Ala-D-Pro-): HDAC6 (cellular pActivity 6.37); HDAC1 (cellular pActivity 7.53); HDAC4 (cellular pActivity 7.78)
HDAC6-IN-33: HDAC6 (cellular pActivity 6.71)
PD134684: HDAC6 (cellular pActivity 6.79); PDE5A (cellular pActivity 7.82)
PD172900: HDAC6 (cellular pActivity 6.96)
PD215220: HDAC6 (cellular pActivity 7.26); HDAC8 (cellular pActivity 8.33)
Cyclo(-L-Am7(S2Py)-Aib-L-Ph5-D-Pro-): HDAC6 (cellular pActivity 7.37); HDAC1 (cellular pActivity 8.28); HDAC4 (cellular pActivity 8.57)
PD184722: HDAC6 (cellular pActivity 7.62); HDAC4 (cellular pActivity 8.8); HDAC1 (cellular pActivity 8.49)
dHDAC6: HDAC6 (cellular pActivity 7.75)
PD141272: HDAC6 (cellular pActivity 7.96)
PD141274: HDAC6 (cellular pActivity 8.26)
PD141717: HDAC6 (cellular pActivity 8.47)
PD141709: HDAC6 (cellular pActivity 8.6)
YZ167: HDAC6 (cellular pActivity 8.71); CRBN (cellular pActivity 8.72)
TYA-018: HDAC6 (inhibitor; biochemical pActivity 6.92)
KA2507: HDAC6 (inhibitor; biochemical pActivity 8.6)
PD082837: HDAC7 (biochemical pActivity 5.1); HDAC1 (biochemical pActivity 7.46)
